# PARKINSONS DISEASE PROGRESSION (MOTOR)

Organism: Homo sapiens
Source: Enrichr library GWAS Catalog 2025
Set type: genes mapped to variants associated with a trait
Resource: https://www.ebi.ac.uk/gwas

Genes (9):
ANO2 AQP10 FAM184A GPR19 KLHL29 MCTP2 NXPE2 PTPRD THSD4
